microRNA set: GGGCAGC
Species: Gallus gallus
Database: miEAA, miRBase Seed family mature

microRNAs (2):
gga-miR-1754-3p, gga-miR-1453
